Term: synovial cell
Species: Homo sapiens
Database: TISSUES (Jensen lab), knowledge channel; confidence from 1 to 5
Description: Fibroblast-like cells that form 1-6 epithelioid layers in the synovial membrane of joints; believed to contribute proteoglycans and hyaluronate to the synovial fluid.
Identifier: BTO:0003652
Parent terms: part of synovium
Aspect: BrendaTissueOBO

Genes annotated directly: confidence 4, UniProtKB-RC (40):
ZNF773 KDELR3 OLR1 CST3 HOMER1 DMGDH DDX49 CDK5RAP3 CHMP6 PAPLN PRG4 FCRLB CRLF3 SELENBP1 NBN ZNF225 IKZF5 PPP1CB ECM1 SCAMP5 FAAP20 MON1A ARRDC2 DPP7 TREM1
CENPL CHMP3 PPP1CA MEDAG ZNF385B SYNE3 FKBP7 ITGB2 MMP1 MEI1 ANTXR2 RNF166 VOPP1 AOAH VTA1
